tRNA-intron lyase activity
Canis lupus familiaris, Gene Ontology annotations

Catalysis of the reaction: pretRNA = a 3'-half-tRNA molecule with a 5'-OH end + a 5'-half-tRNA molecule with a 2',3'-cyclic phosphate end + an intron with a 2',3'-cyclic phosphate and a 5'-hydroxyl terminus.

Identifier: GO:0000213
Synonyms: tRNA-intron endonuclease activity; tRNA-intron endoribonuclease activity
Parent terms: is a RNA endonuclease activity; is a tRNA-specific ribonuclease activity; is a phosphorus-oxygen lyase activity
Aspect: molecular function
Evidence codes: IBA biological aspect of ancestor; IEA electronic annotation

Genes annotated directly (2):
- TSEN2 (tRNA splicing endonuclease subunit 2): enables, IEA; IBA
- TSEN34 (tRNA splicing endonuclease subunit 34): contributes to, IBA | enables, IEA
